Organism: Homo sapiens
Source: Human Phenotype Ontology gene annotations

Genes with this phenotype in their diseases (1):
- UNC45A (unc-45 myosin chaperone A): osteootohepatoenteric syndrome (OMIM:619377, 1/4)

Phenotype: Increased intestinal transit time
An increase in the length of time required for food to pass through the intestines.
Identifier: HP:0410204
Parent terms: is a Abnormal gastrointestinal transit time
